iModulon: ColR iModulon
Species: Pseudomonas putida KT2440
Database: iModulonDB, dataset precise321
Regulator: ColR
Function: Metal related response
Category: Element homeostasis
Overlap with the known regulon: precision 27%, recall 27%
Method: independent component analysis of an RNA expression compendium
Expression variance explained: 0.34%

Member genes:
- PP_0024: putative membrane-associated metal-dependent hydrolase [Function unknown]
- PP_0028: conserved hypothetical protein [Function unknown]
- PP_0031: hypothetical protein
- PP_0033: putative undecaprenyl-glycosyl transferase [Cell wall/membrane/envelope biogenesis]
- PP_0034: putative bactoprenol glycosyl-transferase from phage origin [Cell wall/membrane/envelope biogenesis]
- PP_0035: putative bactoprenol-linked glycose transferase [Function unknown]
- PP_0036: putative transcriptional regulator [Transcription]
- PP_0042: conserved exported protein of unknown function [Function unknown]
- czcC-I (PP_0045): cobalt-zinc-cadmium resistance protein [Cell wall/membrane/envelope biogenesis]
- PP_5138: putative transcriptional regulator LysR family [Transcription]
- cadA-III (PP_5139): cadmium translocating P-type ATPase [Inorganic ion transport and metabolism]
